Organism: Homo sapiens
Source: Enrichr library Rummagene signatures
Set type: gene sets mined from supplementary tables of open-access papers
Resource: https://rummagene.com/

Labelled down (1127):
LMNA, NUF2, RILPL1, ATAD5, TBC1D25, CORIN, PCSK6, CHST11, CDCA3, INTS1, CLEC3B, ARMCX3, TM4SF4, TSPAN4, CCNDBP1, FES, FCRLA, TMA7, DLGAP4, SNRNP27, SIGIRR, BCL7C, COL11A2, TCF3, EIF2B1,
MEOX2, PKMYT1, SERPINA9, BPNT2, SLC41A3, TNS1, ACAP3, ATP11C, ACOX2, HRCT1, ATP6V1D, TAF7, SPATA20, RGMB, DPYSL3, MAP3K20, KCNMB1, SRRM2, VASN, ARHGAP39, PUM3, RAB27B, TMEM168, NOTCH3, ACTR2,
WBP1L, PDK1, ARPC2, ECE1, HDDC2, NOM1, KCTD5, RNASEH1, MYPN, PHF13, MASP1, ACAA2, CRELD2, MXD3, RAB11A, MINDY3, AGK, ROBO2, NDFIP1, PURB, MAPK11, SEMA3F, CPNE3, THRAP3, SRI,
MAEA, GALNT18, OLA1, NOMO2, PPP1R2, LLPH, CSF2RB, KYAT3, PCOLCE2, CDC123, MTCH2, ANXA2P2, GTSE1, MAGEH1, UBFD1, SNED1, DNAJC14, NMRK1, TNXB, UBR7, A2M, CHTF18, BMPR2, EXOSC10, UTP6,
ZNF282, MAP2K3, CHERP, GPCPD1, UBN1, VARS1, MCM3, EHD4, GIT2, FRRS1L, DCAF4L1, VEPH1, VAV2, PPFIA2, PARM1, UBE2J1, CCDC51, FARP1, ASPN, SPTBN1, PRELP, RPS6KB2, ANPEP, MAN2B2, PEX26,
WIZ, H2AJ, MYH11, CLIP2, ATAD3A, ADAMTS7, GNPNAT1, PAFAH1B2, OCEL1, CALHM2, BZW2, PFDN4, MATCAP1, FARP2, AKT1S1, ADRA2C, AK5, GREM2, KRT14, MYD88, LRRC3, GNS, HNRNPA1L3, STX12, SERF2,
AP3D1, ATG12, PLD2, APELA, NCKIPSD, PARP4, HAS3, LAMB1, MRAP2, KLHL7, ANLN, WIPF1, SOS1, NIT2, DDX18, MAPK9, CTIF, EGLN2, AP2A1, TCEAL1, TMX3, NTN4, VPS29, SSR2, SPG7,
ANKDD1A, CTSZ, FKBP2, EXT1, HNRNPLL, VTI1A, DDX10, AJAP1, NGEF, ABCC4, DDX24, BRD7, CHMP6, AHCYL2, GMFG, MAGI1, PALMD, AEBP1, ARMCX2, STAMBPL1, BARX1, VPS4B, SRSF4, SLIT3, RNF14,
PPIC, RNF103-CHMP3, NIPSNAP3B, DHRS1, ARSB, PLCB3, RTF1, SPCS3, TAFA5, SLC38A11, C1QBP, MARCKS, EPB41L3, RBMS3, BTBD1, EBF3, NNT, GNAQ, COL22A1, ULK1, PPP1R2B, TRIM44, CEP89, DENR, ADSL,
KATNIP, IMMT, UBP1, DPM3, MKNK1, NCAPD3, FAM3C, ABHD8, EEF1AKMT1, SERINC3, PABIR2, TOR1AIP1, B3GALT6, SPDL1, WWTR1, BRI3BP, PPP1R2P1, SLAIN2, HACD1, ERMN, SYT16, DOP1B, NIFK, PPIL2, ZFP36,
DECR2, CDC45, CA5B, PLK1, ALPL, IDH3A, IWS1, S100A6, TNXA, KPNA3, LSS, ATL1, RER1, CDT1, PIGB, FECH, MED11, PHETA2, ACTC1, UBE2L5, ARHGEF17, SHANK2, GRB14, RGS5, TUSC3,
SMC1A, DYNLRB1, SLC14A1, POLR2F, KRTAP1-1, CALU, ATP6V1H, TRIR, AMD1, FOXK2, CD36, MYO1D, EBNA1BP2, POLR1G, USP7, DOK5, NREP, KCNK2, ARFGAP3, ITGB1BP2, AGMO, RPS6KA6, HHIP, ERP44, CRK,
ANP32CP, TXNDC9, FEZ2, APOBEC3F, LZIC, DYNC1I1, RRM2, DNAJC1, FANCA, ZYG11B, ACP2, MYDGF, PIK3R1, LAMC2, CDK1, CSTPP1, MYBL2, USP36, AURKB, CGREF1, RPL23A, SLC33A2, INF2, TNFSF12-TNFSF13, KDELR2,
RUFY1, CIBAR1, PCYT1A, GLYR1, TENT5B, PCDHGA6, SLBP, TNFSF12, HNRNPUL2, MRPS21, PPP2CA, RFK, SPAAR, USP20, TMBIM4, MARK2, SSH1, POP4, NGLY1, PLCL1, ITGA10, SLITRK1, DAG1, IL13RA1, SEPTIN6,
TMEM128, TRPC4, MALL, ATAD3C, MCM3AP, ACAA1, SEPTIN1, SLX4, RABEP2, ERLIN2, MXRA8, LRRC8A, CENPM, MFAP5, PRKCA, SFI1, GRAMD1B, STK17B, IFFO1, DYNLT3, THY1, YWHAE, PAK4, TPM2, ITGA9,
NIN, DIAPH3, HDAC7, BACE1, ALCAM, EGR3, BRIP1, ACOT7, S100A4, MMP24, MCM10, TMED7-TICAM2, HGF, MAP3K6, RAB30, UBE4B, JAM3, KISS1, APOBEC3H, ATOSB, FKBP14, MFN1, KRTAP1-4, HIGD1A, EDEM2,
CKAP2L, NCOR2, INSC, KDM1A, MTMR9, RPL36AL, VCP, CDH3, SACK1D, DLX1, CAPN2, RPL36A, DENND3, MAPK8IP3, CTNNA1, NLGN1, CBFA2T2, CNTNAP3C, RAB14, KCTD9, CAP2, KIF4A, HDAC11, NADK, PTH1R,
NEK2, NFASC, LRRN4CL, OGDH, PIP4K2A, NRBP2, APPL2, FITM2, MBTPS2, DYNC1LI2, SLC24A3, DMAP1, SDCCAG8, STT3A, CPNE1, ACBD5, AUP1, DCAF4L2, TGFB1I1, EFEMP2, PI4KA, PAICS, LYNX1-SLURP2, LRBA, MSR1,
SETSIP, RABIF, TCF25, COL5A3, TMEM50B, LRRC41, HHIPL1, LYNX1, OGFOD3, ERLIN1, APOBEC3B, TRIM59, RNF4, LPAR1, MLC1, PLXNA1, MTPN, STX2, LMOD1, TIMP2, PLPPR4, PPIB, RAC1, SH3KBP1, IFT57,
ACOX3, SLC45A4, PYGM, MICAL3, PLOD3, NEXN, PCYOX1, CERK, NBN, PCLAF, UVRAG, RPRD1A, B3GNT2, PJA1, SPAG9, COX7B, CCNY, PKNOX1, SCN3A, DDX23, SH3PXD2B, ACTL10, ACTA2, DGKQ, RNH1,
EIF1AY, MCM4, CEP55, FCRLB, WFDC1, SCO1, CENPF, EMB, GDI2, F2R, CDKN2D, DECR1, COX7A1, IL17RE, OSTF1, FAM114A1, ACAN, VASP, MRPS15, DEPDC1, CTDP1, PPP1R12C, RCOR1, EGR1, RPS6KA3,
LYAR, CLMP, ITPRIPL2, CAV1, ARC, DNM1L, EID3, LOXL1, MAP1LC3B2, DNAJB1, DOCK1, QPCTL, POLR2L, KCNQ4, RDX, PRPF31, UBE2L3, RPF2, CHMP3, PRSS1, UBE2C, TCF19, RMC1, UTP25, MAGT1,
POLD3, HOMER3, RABEP1, LMF2, REEP5, TTLL11, KIF4B, FAM120B, SNX7, SGMS2, SPIDR, SMTN, SUPT16H, APC2, PDCL3, SMARCD2, FRMD4B, EEF1AKMT2, ORC6, MGLL, FAM180A, TST, MRPL35, NCBP3, RPS6KA4,
HSD3B7, IPCEF1, CD99, BAIAP2L2, PI4K2B, RDH5, LDB2, TK1, RBL1, S100A3, FBXL2, TRH, DPP3, PDIA4, LINGO1, HNRNPA1, CCDC81, CLN5, COL6A2, CKB, IKBKB, DOCK9, GRSF1, B3GALNT1, SCARF2,
SLC25A14, KRT9, MR1, MANF, B4GALT1, EXD2, MAP1LC3B, MTLN, BCR, UFM1, MKI67, NCALD, TONSL, KIF20A, CAP1, SRP68, GAP43, NOMO3, MEAF6, KCNQ5, TWSG1, ATP6AP2, ACTG1, POMT1, RAB2A,
HS3ST1, RTN4RL1, ATP2B4, BMPER, RAB27A, CHORDC1, KIFC1, PRRC2B, RAB40A, KRABD5, ADCY5, GALNT11, CASP3, PHF6, TP53I13, UBA1, TOM1L2, UPRT, CHST3, PHLDA2, UBA5, TMEM192, LEO1, RPE, ARFIP1,
ADAMTSL1, NR1H2, PTGIR, P3H2, HAUS1, ENDOD1, ANG, ACVRL1, FIG4, ARMCX1, ADK, ZFTA, CD320, CPPED1, PCDHGA12, CAV2, TSLIG3B, IMPA1, CYTH2, RCN2, E2F1, SLC35F5, PPP2R5D, PBLD, FAM32A,
RPEL1, ARHGEF11, OXCT1, ACTN1, ACER3, DCLK1, PRG4, LY6K, TBCD, LRRC2, FKBP7, HIGD2B, ANK3, PCDH18, RHOBTB2, NPDC1, NIPSNAP3A, STK16, CHPF, OLFML2B, BEX4, MRFAP1, MSRA, KIRREL1, RPS26,
TMEM204, JMJD8, SPTY2D1, DAGLB, TICRR, DHTKD1, DDX54, MYADM, PLXNA3, PSME3IP1, PI16, PLEC, NDUFA2, IGSF1, PCNT, RTL8B, ELFN1, TMED7, APOBEC3D, PRSS2, FBRSL1, PJA2, REXO4, IQGAP3, TGOLN2,
TBX18, TRPV4, RASGRP2, HDGFL2, TM4SF1, ATXN10, ARMC5, FAM219B, SMPD1, TSPO, ZHX3, WASF2, PCSK9, PACSIN2, SLC37A1, NFIX, HCFC2, SKAP2, DIMT1, TCIRG1, DPY19L1, DDAH2, PCNP, SYTL2, CRELD1,
OPTN, THRA, MRPL44, MYO1B, SLC39A13, FGF5, NLN, CAMTA2, UBQLN2, ARL10, RTL8C, IRAK1, RNF8, MRFAP1L1, EPB41L4A, PIP5K1C, LMNB1, FBH1, PDLIM5, PPP2R5C, NOMO1, BRMS1L, SUB1, KIF18B, FIP1L1,
CNPY2, INTS12, DNAJB11, CDK7, PDIA6, GNAI2, CCDC190, THEMIS, PCDHGC3, RAD23A, PMM1, CHD3, ARL6IP6, ANXA11, MICU3, PCOLCE, CDC42, ARB2A, CRIP2, POPDC3, DNALI1, DSEL, MCFD2, ANO8, HYAL2,
HAPLN3, SIGLEC15, CNN1, TMEM231, ATP5ME, DTL, SAPCD2, DMC1, RAB8A, GRAMD1A, EIF1AX, DCAF4, ACE, LNPK, PNKP, ITGB1, PSMC3IP, TLN1, NDC80, ACOT1, NPHP4, LPCAT1, TMEM175, RASL12, MBTPS1,
REXO1, CNTNAP3, MADD, ABRACL, FAM177A1, SRF, LPIN1, LPCAT4, DLST, CHD1L, AMPH, NSF, BLOC1S6, FKBP9, MAPKAPK2, ZFP28, ATAD3B, IL17D, RPL7, RCAN3, ACAT1, RPIA, TMSB4X, VTI1B, FAAH,
SURF6, SGTA, E2F2, RELN, HMMR, ARHGEF9, CDYL2, BRD9, GALNT2, RAB40B, CHSY3, SMARCA4, PTMS, TINAGL1, STIP1, LIMS1, SCUBE3, NOP10, ADAM15, MYOF, SGSH, SYNPO2, CREBL2, RBPJ, CDC42BPB,
MYO10, MRPS10, DELE1, LDLR, JPH2, SNAPC2, INTS3, TOMM34, NPTN, NIPAL3, CDKN3, CUEDC1, GNA14, TIRAP, TUBG2, OXTR, PPP3CC, NMT1, SGCD, XRCC5, OSR1, APOBEC3G, RIMS1, STK39, REPIN1,
EGFL7, SRPK1, NCAPG, PLEKHG2, MCRS1, IFITM2, PRKRA, CYB561D1, ARHGAP17, SELENOT, DNAAF10, LRP12, KIF23, IFITM3, ADI1, FGL2, EMILIN1, CAST, CXXC5, SPC25, BLOC1S4, PDE4A, NEURL1B, DLGAP5, CANT1,
KLHL9, NGRN, ZC3H18, HMGN1, LGMN, HAS2, NIPSNAP2, MAST3, BUB1B, WDHD1, PHYKPL, HPCAL1, PRKAR2A, PTGS1, KHDRBS3, DGCR2, PODN, EEPD1, RPS26P11, CAMLG, TRPC1, TRPM4, ANKS1A, XRN2, NMNAT2,
RSU1, BRF1, SET, PLOD1, TPX2, KRTAP1-3, RPRD1B, NEK3, HNRNPA1L2, EHBP1, CAMKK2, DLG3, VSIR, LSM14B, NOL7, SREK1IP1, SH3RF1, REEP3, MICAL1, GNA12, ESCO2, YWHAB, CEBPZOS, XYLT1, CNPY4,
RHBDF1, FAM161B, CAB39L, GAL, SUCLG2, DEGS1, TMA7B, SSBP4, GOPC, PPP2R3A, CC2D2A, AP2M1, MAP7D3, DSCC1, EHD2, BLM, HJURP, IRAG1, PTN, PSMD8, KRTAP1-5, PLXNB3, WDR1, ANP32A, SUSD5,
HOOK3, STARD3, SLC44A2, STUB1, MECP2, PIMREG, PRUNE2, SULF1, MAPKAP1, DCXR, SPON2, MOB4, GAS2L3, CNST, CNOT9, SPTLC1, GRB2, FLT1, FOXM1, SRPK2, FAIM, LHPP, PHAX, ALDH1B1, YTHDF1,
CDH15, PSCA, KCNK1, PBK, LRRC8C, STMN1, VCL, CENPA, HIGD2A, TLE5, PARVA, SGCB, CEMIP, CYB561, GRIK2, CDCA8, GRK6, PPIP5K2, KRT33A, HERC4, URB1, TACC2, TRAPPC9, LDB3, NUDT16,
PITPNM3, PGLS, GLYCTK, ANXA6, EFNB2, HOXC10, ANXA2, TMEM243, CEACAM21, DAB2IP, MAN1B1, CD151, NAPEPLD, CAVIN1, SGIP1, UTP11, SIPA1L1, RFTN1, RTL8A, EXT2, MPG, CKAP4, CNTNAP3B, RBFOX2, TAPBPL,
PPP1R21, RAVER2, RSL24D1, SMIM10L1, GNAI3, MRPL28, SUN2, RWDD4, METAP1, FKRP, SMARCD3, GTPBP6, TACC1, FGFRL1, RAD51AP1, DENND6B, COQ5, GTF2E2, NAGLU, PTPN3, TEP1, ACOT2, UFC1, LRP1, CENPK,
PRSS3P2, EHBP1L1, FAM131B, GM2A, RAB40AL, ACSL1, PRSS3, PAFAH1B1, RMDN1, RNGTT, BTD, MAP6, ABHD15, TBC1D10B, CD63, TTF2, STK32B, CD248, TMEM167B, MYO9B, PIGW, CAPRIN1, GPD1L, KIF11, PPM1F,
PENK, MAF1

Set: PMC9509360-41419 2022 5262 MOESM6 ESM.xlsx-Fig 2D MSC Targeted RNF4-Down
Study: PMC9509360
